microRNA set: MAD1L1
Species: Homo sapiens
Database: miEAA, NPInter mature

microRNAs (10):
hsa-miR-100-5p hsa-miR-16-1-3p hsa-miR-503-3p hsa-miR-149-3p hsa-miR-15b-5p hsa-miR-103a-2-5p hsa-miR-424-5p hsa-miR-1251-5p hsa-miR-497-3p hsa-miR-195-3p
